Organism: Homo sapiens
Source: Enrichr library GO Biological Process 2026
Set type: genes annotated to a Gene Ontology biological process
Resource: http://www.geneontology.org/

Genes (9):
- MYC (MYC proto-oncogene, bHLH transcription factor)
- MCM3AP (minichromosome maintenance complex component 3 associated protein)
- LIN54 (lin-54 DREAM MuvB core complex component)
- TCF4 (transcription factor 4)
- SUPT6H (SPT6 homolog, histone chaperone and transcription elongation factor)
- CHD2 (chromodomain helicase DNA binding protein 2)
- RPL23 (ribosomal protein L23)
- SETD2 (SET domain containing 2, histone lysine methyltransferase)
- CHD1 (chromodomain helicase DNA binding protein 1)

Gene set: Protein-DNA Complex Organization (GO:0071824)
